BERGAMOTTIN
Homo sapiens, DGIdb

Targets (6):
- BACE1 (beta-secretase 1): DTC
- CYP2C19 (cytochrome P450 family 2 subfamily C member 19): DTC
- TSHR (thyroid stimulating hormone receptor): DTC
- CYP3A4 (cytochrome P450 family 3 subfamily A member 4): DTC
- CYP2C9 (cytochrome P450 family 2 subfamily C member 9): DTC
- CYP2D6 (cytochrome P450 family 2 subfamily D member 6 (gene/pseudogene)): DTC
